Organism: Homo sapiens
Source: KEA3, GTEx.coexp library
Content: genes co-expressed with the kinase across GTEx samples

Co-expressed genes (300):
ACTL6A, ALG10, ALYREF, ANAPC1, ARHGAP11A, ASF1B, ASPM, ATAD2, ATAD5, AUNIP, AURKB, BCL2L12, BIRC5, BORA, BRCA1, BRCA2, BRIP1, BUB1, BUB1B, BUB3, C18orf54, C3orf38, C4orf46, C5orf34, C9orf40,
CBX3, CCDC138, CCDC18, CCDC77, CCNA2, CCNB1, CCNB2, CCNE1, CCNF, CCT5, CCT7, CDC20, CDC25A, CDC25C, CDC45, CDC6, CDCA2, CDCA3, CDCA5, CDCA8, CDK1, CDT1, CENPA, CENPE, CENPF,
CENPH, CENPI, CENPK, CENPL, CENPM, CENPU, CENPW, CEP152, CEP55, CEP72, CHAC2, CHAF1A, CHEK1, CIP2A, CKAP2, CKAP2L, CKS1B, CKS2, CLSPN, CPSF3, CSE1L, CSTF3-DT, DARS2, DBF4, DCUN1D5,
DDIAS, DEPDC1, DEPDC1-AS1, DEPDC1B, DEPDC4, DHFR, DIAPH3, DLGAP5, DMC1, DNMT1, DSN1, DTL, DTYMK, E2F1, E2F7, ECT2, EME1, ERCC6L, ESCO2, EXO1, EXOSC3, EXOSC8, EXOSC9, EZH2, FAM111B,
FANCA, FANCB, FANCD2, FANCI, FANCM, FBXO43, FBXO5, FEN1, FIP1L1, FIRRM, FOXM1, G2E3, GEN1, GINS1, GINS2, GINS4, GLE1, GLRX3, GSTCD, GTSE1, H2AX, H2AZ1, HASPIN, HAUS6, HAUS8,
HELLS, HJURP, HMGA1, HMGB2, HMMR, HSPA14, HYLS1, INTS7, IQGAP3, KIAA0586, KIF11, KIF14, KIF15, KIF18A, KIF18B, KIF20A, KIF20B, KIF23, KIF2C, KIF4A, KIFC1, KNL1, KNTC1, KPNA2, KPNB1,
LINC01572, LINC01775, LMNB1, LMNB2, LRR1, LYAR, MAD2L1, MASTL, MCM10, MCM2, MCM3, MCM4, MCM5, MCM6, MCM8, MELK, MIS18A, MKI67, MMS22L, MND1, MRPL39, MTFR2, MYBL2, NCAPD2, NCAPG,
NCAPG2, NCAPH, NCBP1, NDC1, NDC80, NEIL3, NEK2, NPM1, NPM3, NSD2, NUDT1, NUF2, NUP37, NUP62, NUSAP1, OIP5, ORC1, ORC6, PAICS, PBK, PCLAF, PCNA, PIF1, PIMREG, PKMYT1,
PLK1, PLK4, POC1A, POLA2, POLD1, POLE2, POLH, POLQ, POLR2D, POP1, PPAT, PPIH, PRC1, PRIM1, PRKDC, PRR11, PSMA4, PSMC3IP, PSMG1, PTTG1, RACGAP1, RAD51, RAD51AP1, RAD54B, RAD54L,
RAN, RANBP1, RBL1, RCC1, RFC3, RFC4, RFC5, RFWD3, RMI2, RNASEH2A, RPA3, RPL22L1, RPL26L1, RRM1, RRM2, RUMY1, RUMY2, RUMY4, RUVBL1, SAAL1, SASS6, SCARNA22, SGO1, SGO2, SHCBP1,
SKA1, SKA3, SMC2, SMC4, SNORD17, SNRPC, SNRPD1, SPAG5, SPC24, SPC25, SPDL1, STIL, SUV39H2, TCF19, TDP1, TEDC2, TFAM, TFDP1, TICRR, TIMELESS, TIPIN, TK1, TMPO, TMPO-AS1, TONSL,
TOP2A, TOPBP1, TPX2, TRAIP, TRIP13, TROAP, TTK, TUBB, TYMS, UBE2C, UBE2S, UBE2T, USP1, VRK1, WDHD1, WDR76, XRCC2, YEATS4, ZNF367, ZNF492, ZNF695, ZNF724, ZRANB3, ZWILCH, ZWINT

Kinase: AURKA (aurora kinase A)
